Gene list: cytoplasmic part (part 2 of 3)
Species: Homo sapiens
Database: Harmonizome dataset LOCATE Predicted Protein Localization Annotations
Description: Any constituent part of the cytoplasm, all of the contents of a cell excluding the plasma membrane and nucleus, but including other subcellular structures. (Gene Ontology, GO_0044444)
Link: http://locate.imb.uq.edu.au/searchpages/HumanGO:0044444.shtml
Set type: cellular component
Association: protein-cellular component associations by sequence similarity to localization sequences
Measurement: association by computational motif search

Genes, continued:
GGT8P, GGTA1P, GGTLC2, GH1, GHDC, GHITM, GHR, GHRHR, GID4, GIGYF1, GIGYF2, GIMAP1, GIMAP2, GIMAP4, GIMAP5, GIMAP6, GIMAP7, GIMAP8, GIN1, GINM1, GINS3, GIT1, GK, GK2, GK3,
GKAP1, GLA, GLB1, GLB1L, GLB1L2, GLB1L3, GLCE, GLDC, GLG1, GLIPR1L2, GLMP, GLO1, GLOD4, GLRX2, GLRX5, GLS, GLS2, GLT6D1, GLT8D1, GLT8D2, GLTP, GLTPD2, GLUD1, GLUD2, GLYAT,
GLYATL1, GLYATL1P4, GLYATL2, GLYATL3, GLYCTK, GLYR1, GM2A, GMDS, GML, GMNC, GMPPA, GMPPB, GMPR, GMPR2, GNA12, GNA14, GNA15, GNAI1, GNAI2, GNAI3, GNAL, GNAO1, GNAQ, GNAS, GNAT1,
GNAT2, GNAT3, GNAZ, GNB1, GNB5, GNG10, GNG11, GNG12, GNG13, GNG2, GNG3, GNG4, GNG5, GNG7, GNG8, GNGT1, GNGT2, GNL1, GNLY, GNPAT, GNPTAB, GNPTG, GNRH1, GNRH2, GNS,
GOLGA2P2Y, GOLGA5, GOLGA6L1, GOLGA6L10, GOLGA6L22, GOLGA7, GOLGA8J, GOLGA8M, GOLGA8T, GOLGB1, GOLIM4, GOLM1, GOLM2, GON7, GORAB, GORASP1, GORASP2, GOSR1, GOSR2, GOT1, GOT1L1, GOT2, GP1BA, GP6, GPAA1,
GPAM, GPAT2, GPAT3, GPAT4, GPATCH3, GPBP1, GPC1, GPC2, GPC3, GPC4, GPC5, GPC6, GPD2, GPER1, GPHRA, GPI, GPLD1, GPM6A, GPN2, GPR107, GPR108, GPR137, GPR137B, GPR143, GPR151,
GPR157, GPR158, GPR162, GPR179, GPR180, GPR35, GPR75-ASB3, GPRC5C, GPS2, GPT2, GPX3, GPX5, GPX7, GRAMD1B, GRAMD1C, GRB14, GRHL1, GRHPR, GRIA3, GRID1, GRID2, GRIFIN, GRIK1, GRIK2, GRIN1,
GRIN2B, GRIP1, GRK1, GRM6, GRM7, GRPEL1, GRPEL2, GRSF1, GSAP, GSDMA, GSDME, GSG1, GSG1L, GSN, GSR, GSS, GSTA1, GSTA12P, GSTA3, GSTA4, GSTA5, GSTK1, GSTM1, GSTM2, GSTM3,
GSTM4, GSTM5, GSTP1, GSTT1, GSTT2B, GSTZ1, GTF2H2B, GTF3C1, GTF3C2, GTF3C4, GTPBP10, GTPBP3, GTPBP8, GUF1, GUK1, GUSB, GUSBP3, GUSBP4, GXYLT1, GXYLT1P2, GYG1, GYG2, GYPA, GYPB, GYPC,
GYS1, GYS2, GZMB, H2AC1, H2AC11, H2AC12, H2AC14, H2AC19, H2AC20, H2AC21, H2AC6, H2AC7, H2AC8, H2AJ, H2AX, H2AZ2, H2BW1, H2BW2, H3-3A, H4C1, H4C16, H4C7, H6PD, HAAO, HACD1,
HACD2, HACD3, HACL1, HACL2, HADH, HADHA, HAND2, HAO1, HAO2, HARBI1, HARS2, HAS1, HAS2, HAS3, HAT1, HAUS2, HAUS5, HAUS6, HAUS7, HBG2, HBP1, HCCS, HCFC1, HCFC1R1, HCG18,
HCG27, HCG4, HCG4B, HCP5, HCRT, HDAC11, HDAC6, HDAC7, HDAC8, HDC, HDDC2, HDDC3, HDGF, HDHD2, HDHD3, HDHD5, HEATR1, HEATR3, HEATR4, HEATR5A, HEATR5B, HEATR6, HEBP2, HECTD2, HELB,
HELQ, HELZ2, HEMK1, HEPACAM, HEPACAM2, HEPH, HEPHL1, HERC1, HERC2, HERPUD1, HERPUD2, HEXA, HEXB, HEXD, HFE, HGF, HGH1, HGS, HGSNAT, HHATL, HHIP-AS1, HHIPL1, HHIPL2, HHLA2, HIBADH,
HIBCH, HID1, HIF1AN, HIF3A, HIGD1A, HIKESHI, HILPDA, HINT2, HIP1R, HIPK3, HJV, HLA-B, HLA-C, HLA-DMA, HLA-DMB, HLA-DOA, HLA-DOB, HLA-DPA1, HLA-DPB1, HLA-DQA1, HLA-DQA2, HLA-DQB2, HLA-DRB1, HLA-DRB3, HLA-DRB5,
HLA-E, HLA-F, HLA-G, HLA-J, HLCS, HM13, HMBS, HMGB3P24, HMGCL, HMGCLL1, HMGCR, HMGCS2, HMOX1, HMOX2, HMX3, HNF1A, HNMT, HNRNPA1L3, HNRNPA1P12, HNRNPA1P66, HNRNPA1P7, HNRNPA3P5, HNRNPA3P6, HNRNPH1, HNRNPH3,
HNRNPM, HNRNPUL1, HOGA1, HOMER3, HOPX, HORMAD1, HP, HP1BP3, HPD, HPDL, HPGD, HPGDS, HPS1, HPS4, HPS5, HPS6, HPSE, HPSE2, HRC, HRCT1, HRK, HS1BP3, HS2ST1, HS3ST1, HS3ST2,
HS3ST3A1, HS3ST3B1, HS3ST5, HS3ST6, HS6ST1, HS6ST2, HS6ST3, HSCB, HSD11B1, HSD11B1L, HSD11B2, HSD17B1, HSD17B10, HSD17B11, HSD17B12, HSD17B13, HSD17B2, HSD17B3, HSD17B4, HSD17B6, HSD17B7, HSD17B7P2, HSD17B8, HSD3B1, HSD3B2,
HSD3B7, HSDL1, HSDL2, HSF4, HSF5, HSP90AA5P, HSP90B1, HSP90B3P, HSPA12A, HSPA13, HSPA14, HSPA9, HSPB1, HSPB6, HSPB7, HSPBAP1, HSPD1, HSPE1, HSPG2, HTN1, HTN3, HTR3D, HTR3E, HTRA2, HUS1B,
HUWE1, HVCN1, HYAL1, HYAL2, HYAL3, HYAL4, HYCC2, HYDIN, HYI, HYKK, HYOU1, IARS1, IARS2, IARS2P1, IBA57, IBTK, ICMT, ICMT-DT, ID2B, ID3, IDE, IDH2, IDH3A, IDH3B, IDH3G,
IDI1, IDNK, IDS, IDUA, IFFO1, IFI27, IFI27L1, IFI27L2, IFI30, IFI44, IFI6, IFIT1, IFIT2, IFITM5, IFNAR1, IFNAR2, IFNGR2, IFNL1, IFNLR1, IFRD1, IFRD2, IFT172, IFT22, IFT25, IFT27,
IFT43, IFT56, IFT57, IFT70A, IFT70B, IFT74, IFT80, IGDCC3, IGDCC4, IGF2R, IGFLR1, IGHM, IGLL3P, IGLON5, IGSF1, IGSF10, IGSF21, IGSF3, IGSF8, IGSF9B, IHH, IKBIP, IKBKG, IL10RA, IL10RB,
IL11RA, IL13RA1, IL15RA, IL17RA, IL17RB, IL17RC, IL17RD, IL17RE, IL18BP, IL1R2, IL20, IL20RA, IL21, IL21R, IL22, IL22RA1, IL22RA2, IL23A, IL23R, IL24, IL27, IL2RB, IL2RG, IL31RA, IL32,
IL33R, IL34, IL36B, IL38, IL3RA, IL4I1, IL4R, IL5RA, IL6R, IL6ST, IL7R, IL9RP2, ILDR1, ILDR2, ILKAP, ILRUN, IMMP1L, IMMP2L, IMMT, IMPDH1, IMPG1, INF2, ING3, INHBB, INHBE,
INIP, INO80, INO80C, INO80D, INO80E, INPP4A, INPP5A, INPP5B, INPP5J, INPP5K, INPPL1, INSIG1, INSL5, INSL6, INTS1, INTS10, INTS11, INTS14, INTS15, INTS3, INTS4, INTS5, INTS6, INTS6L, INTS7,
INTS8, INTS9, INVS, IP6K2, IPO11, IPO13, IPO4, IPO5, IPO9, IPPK, IQCC, IQCE, IQCF3, IQCH, IQUB, IRAK4, IRF2BP1, IRF2BPL, IRF3, IRF5, IRGM, IRGQ, IRX2-DT, ISCA1, ISCA1P1,
ISCA2, ISCU, ISLR2, ISM2, ISOC2, IST1, ITCH, ITGA2B, ITGA3, ITGA4, ITGA6, ITGA7, ITGAD, ITGAX, ITGB3, ITGB3BP, ITGB5, ITGB7, ITIH1, ITIH2, ITIH3, ITIH4, ITIH5, ITIH6, ITPR1,
ITPR2, ITPR3, ITPRIP, ITPRIPL2, ITSN2, IVD, IVL, IYD, IZUMO1R, IZUMO2, IZUMO4, JAG2, JAKMIP3, JAM2, JAM3, JAML, JHY, JMJD7-PLA2G4B, JMJD8, JOSD1, JOSD2, KAAG1, KALRN, KANK1, KANK3,
KANSL1, KATNA1, KATNAL2, KAZALD1, KAZN, KBTBD13, KCNA1, KCNAB1, KCNAB2, KCNC4, KCNE2, KCNE5, KCNG2, KCNH2, KCNH8, KCNIP2, KCNIP3, KCNIP4, KCNJ4, KCNJ5-AS1, KCNK17, KCNK2, KCNK7, KCNQ1, KCNQ3,
KCNQ4, KCNQ5, KCNRG, KCNT1, KCNT2, KCP, KCTD18, KCTD20, KCTD3, KDM3A, KDM4B, KDM4E, KDM5B, KDM8, KDSR, KERA, KHDC1, KHDC3L, KIAA0319, KIAA0319L, KIAA0930, KIAA1549, KIAA1549L, KIAA2013, KICS2,
KIF13A, KIF18B, KIF1A, KIF1B, KIF24, KIF26B, KIF2C, KIF5C, KIFAP3, KIFC2, KIFC3, KIR2DL1, KIR2DL2, KIR2DL3, KIR2DL4, KIR2DS1, KIR2DS2, KIR2DS4, KIR3DL2, KIR3DL3, KIR3DS1, KIRREL1, KIRREL2, KIRREL3, KISS1,
KIT, KITLG, KIZ, KLF8, KLF9, KLHDC8A, KLHDC9, KLHL24, KLHL29, KLHL3, KLHL30, KLHL30-AS1, KLHL32, KLHL5, KLHL8, KLK1, KLK10, KLK14, KLK15, KLK3, KLK6, KLK8, KLK9, KLRF1, KMO,
KMT5C, KNCN, KNDC1, KPNA7, KPTN, KRABD3, KRAS, KREMEN1, KRI1, KRT10-AS1, KRT13, KRT15, KRT16, KRT17, KRT18P36, KRT18P8, KRT25, KRT28, KRT42P, KRT72, KRT8, KRT8P11, KRTCAP2, KRTCAP3, KRTDAP,
KTI12, KY, KYAT1, KYAT3, L1CAM, L2HGDH, L3HYPDH, L3MBTL4, LACRT, LACTB, LACTB2, LAG3, LAGE3, LAIR1, LAIR2, LAMA1, LAMA2, LAMA3, LAMA4, LAMC3, LAMP1, LAMTOR2, LAMTOR3, LAMTOR4, LAPTM4A,
LAPTM4B, LAPTM5, LARGE1, LARGE2, LARP1B, LARS2, LAS1L, LAT, LAT2, LAX1, LAYN, LBR, LCLAT1, LCMT1, LCMT2, LCN1, LCN10, LCN12, LCN15, LCN1P1, LCN1P2, LCN2, LCN6, LCN9, LCP2,
LDHAL6B, LDHAP3, LDHD, LDLRAD4, LDLRAP1, LDOC1, LENG1, LEPROT, LEPROTL1, LETM1, LETM2, LETMD1, LEUTX, LFNG, LGALS16, LGALS8, LGI1, LGI2, LGI3, LGI4, LGMN, LGR6, LHCGR, LHFPL1, LHFPL3,
LHFPL6, LHPP, LHX3, LIAS, LIFR, LIG3, LILRA1, LILRA2, LILRA3, LILRA4, LILRA5, LILRA6, LILRB1, LILRB3, LILRB4, LILRB5, LIME1, LIN52, LIN9, LINC00200, LINC00243, LINC00260, LINC00308, LINC00315, LINC00326,
LINC00452, LINC00479, LINC00482, LINC00527, LINC00575, LINC00632, LINC00654, LINC00869, LINC00879, LINC00907, LINC00954, LINC00971, LINC01002, LINC01019, LINC01104, LINC01122, LINC01138, LINC01148, LINC01168, LINC01192, LINC01344, LINC01446, LINC01465, LINC01501, LINC01545,
LINC01551, LINC01560, LINC01618, LINC01620, LINC02167, LINC02210, LINC02691, LINC02860, LINC02870, LINC02872, LINC02875, LINC02897, LINC02898, LINC02905, LINC02906, LINC02907, LINC02908, LINC02915, LINC03042, LIPA, LIPE, LIPF, LIPJ, LIPK, LIPM,
LIPN, LIPT2, LIX1, LLGL1, LLGL2, LMAN1, LMAN1L, LMAN2, LMAN2L, LMBR1, LMBRD1, LMBRD2, LMF1, LMF2, LMLN, LMNB2, LMO7, LMTK1, LMTK2, LNX1, LOC101930072, LOC102724488, LOC102724985, LOC102725016, LOC102725035,
LOC126860, LOC127011, LOC131055, LOC145837, LOC150776, LOC151760, LOC199882, LOC200726, LOC283440, LOC283804, LOC284009, LOC284912, LOC285442, LOC285768, LOC285847, LOC286094, LOC286177, LOC286297, LOC340113, LOC340268, LOC342293, LOC343052, LOC387939, LOC388210, LOC388282,
LOC388436, LOC388572, LOC389033, LOC389405, LOC390705, LOC399715, LOC400655, LOC400867, LOC400879, LOC400927, LOC400958, LOC401068, LOC401220, LOC401317, LOC401357, LOC401442, LOC402269, LOC402634, LOC402715, LOC440040, LOC440330, LOC440434, LOC440910, LOC440982, LOC441124,
LOC441241, LOC441268, LOC441511, LOC441870, LOC441956, LOC442064, LOC442293, LOC442382, LOC442427, LOC442572, LOC642366, LOC642502, LOC642648, LOC642669, LOC642677, LOC642776, LOC642943, LOC642969, LOC643085, LOC643201, LOC643327, LOC643339, LOC643441, LOC643496, LOC643513,
LOC643554, LOC643576, LOC643770, LOC644058, LOC644090, LOC644135, LOC644215, LOC644265, LOC644525, LOC644554, LOC644717, LOC644794, LOC644852, LOC645434, LOC645852, LOC646014, LOC646071, LOC646197, LOC646241, LOC646268, LOC646862, LOC646938, LOC646970, LOC646976, LOC647208,
LOC647275, LOC647323, LOC647481, LOC647983, LOC648570, LOC648761, LOC648934, LOC648999, LOC649201, LOC649294, LOC649330, LOC649935, LOC650024, LOC650157, LOC653071, LOC653155, LOC653160, LOC653303, LOC653380, LOC653631, LOC653653, LOC727799, LOC727919, LOC728819, LOC728877,
LOC729458, LOC729545, LOC93432, LONP1, LONP2, LONRF1, LONRF2, LONRF3, LPA, LPCAT1, LPCAT2, LPCAT3, LPCAT4, LPGAT1, LPL, LPO, LRBA, LRCH2, LRCH3, LRCH4, LRG1, LRGUK, LRIG1, LRIG2, LRIT3,
LRP10, LRP12, LRP1B, LRP5, LRP8, LRPAP1, LRPPRC, LRR1, LRRC1, LRRC10, LRRC14, LRRC15, LRRC17, LRRC19, LRRC20, LRRC25, LRRC26, LRRC27, LRRC28, LRRC34, LRRC37A, LRRC37A3, LRRC37A5P, LRRC37B, LRRC40,
LRRC41, LRRC43, LRRC49, LRRC56, LRRC57, LRRC63, LRRC66, LRRC71, LRRC74A, LRRC8A, LRRC8B, LRRC8D, LRRC8E, LRRCC1, LRRIQ3, LRRK1, LRRK2, LRRN1, LRRN2, LRRN3, LRRN4, LRRTM2, LRRTM4, LRTM1, LRWD1,
LSAMP, LSM14B, LSMEM1, LSS, LST1, LTA, LTAP1, LTB, LTBP1, LTBP2, LTBP3, LTBP4, LTF, LTK, LUC7L3, LUZP2, LVRN, LY6G5B, LY6G5C, LY9, LYG1, LYPD1, LYPD3, LYPD5, LYPD8,
LYPLA1, LYPLA2, LYPLAL1, LYRM1, LYRM2, LYRM4, LYRM7, LYRM9, LYSMD3, LYSMD4, LYST, M6PR, MAB21L2, MAB21L3, MAB21L4, MACC1, MACF1, MACO1, MACROD1, MACROH2A1, MADCAM1, MADD, MAEA, MAGEB6B, MAGEC3,
MAGED4, MAGIX, MAGT1, MAIP1, MALSU1, MAMDC2, MAML1, MAML2, MAN1A1, MAN1A2, MAN1B1, MAN1C1, MAN2A1, MAN2A2, MAN2B1, MAN2B2, MAN2C1, MANBA, MANEA, MANEAL, MANF, MAP10, MAP1LC3A, MAP1LC3B, MAP1LC3C,
MAP1S, MAP2K5, MAP3K2, MAP3K3, MAP3K6, MAP3K7CL, MAP4K4, MAP4K5, MAP6, MAP6D1, MAPK13, MAPK14, MAPK15, MAPK3, MAPK8, MAPKAP1, MAPKAPK2, MAPKBP1, MARCHF3, MARCHF6, MARCHF9, MARK2, MARS1, MARVELD2, MARVELD3,
MASP2, MAST4, MAT1A, MAT2B, MATCAP1, MATCAP2, MATN3, MATN4, MATR3, MB21D2, MBIP, MBOAT1, MBOAT2, MBOAT4, MBOAT7, MBTPS1, MBTPS2, MC1R, MCAT, MCCC1, MCCC2, MCCD1, MCEE, MCF2L, MCF2L2,
MCFD2, MCHR1, MCL1, MCM3AP, MCM9, MCMDC2, MCOLN1, MCOLN2, MCTP1, MCTP2, MCU, MCUR1, MDGA1, MDH1, MDH1B, MDH2, MDM4, MDP1, ME2, ME3, MECR, MED12, MED12L, MED13, MED14,
MED15, MED16, MED17, MED19, MED20, MED21, MED22, MED25, MED26, MED27, MED30, MED31, MED4, MEDAG, MEGF6, MEI1, MEIS3, MEN1, MEOX1, MEPCE, MESD, MESP2, MEST, METRN, METRNL,
METTL1, METTL15, METTL16, METTL17, METTL21C, METTL22, METTL23, METTL24, METTL25, METTL25B, METTL26, METTL2A, METTL2B, METTL8, METTL9, MFAP3, MFAP3L, MFHAS1, MFN1, MFN2, MFNG, MFSD12, MFSD2A, MFSD2B, MFSD6L,
MGA, MGAM, MGARP, MGAT1, MGAT2, MGAT3, MGAT4A, MGAT4B, MGAT4C, MGAT4D, MGAT5, MGAT5B, MGC15885, MGME1, MGST3, MIA2, MIA3, MIB2, MICA, MICAL1, MICALL1, MICALL2, MICOS10, MICOS13, MICU1,
MICU2, MICU3, MIEF1, MIER1, MIGA2, MIIP, MILR1, MIMS1, MIMS2, MINDY1, MINDY3, MINDY4, MINDY4B, MINK1, MINPP1, MIPEP, MIR646HG, MIR663AHG, MIR9-3HG, MIR924HG, MIS18BP1, MISO1, MISP, MITD1, MKI67,
MKLN1, MKRN1, MKRN8P, MKS1, MLEC, MLH3, MLLT11, MLN, MLPH, MLYCD, MMAA, MMAB, MMACHC, MMADHC, MMD2, MMEL1, MMGT1, MMP1, MMP13, MMP15, MMP16, MMP17, MMP19, MMP24, MMP25,
MMP28, MMRN2, MMS19, MMS22L, MMUT, MOCOS, MOCS1, MOCS2, MOG, MOGS, MOK, MON1A, MON1B, MON2, MORC3, MORC4, MORN1, MOSPD1, MOSPD2, MOSPD3, MOV10L1, MPC1, MPC1L, MPC2, MPDU1,
MPHOSPH6, MPIG6B, MPL, MPO, MPP2, MPP3, MPP4, MPP7, MPPE1, MPPED1, MPST, MPV17, MPV17L, MPV17L2, MPZ, MPZL1, MPZL2, MR1, MRAP, MREG, MRGPRG, MRI1, MRM1, MRM2, MRM3,
MRNIP, MRO, MROH1, MROH2A, MROH2B, MROH3P, MROH6, MROH8, MROH9, MRPL1, MRPL10, MRPL11, MRPL12, MRPL13, MRPL14, MRPL15, MRPL16, MRPL17, MRPL18, MRPL19, MRPL2, MRPL21, MRPL22, MRPL23, MRPL24,
MRPL27, MRPL28, MRPL3, MRPL30, MRPL32, MRPL33, MRPL34, MRPL35, MRPL36, MRPL37, MRPL39, MRPL4, MRPL40, MRPL41, MRPL42, MRPL43, MRPL44, MRPL45, MRPL45P2, MRPL46, MRPL47, MRPL49, MRPL50, MRPL51, MRPL52,
MRPL54, MRPL55, MRPL57, MRPL9, MRPS10, MRPS11, MRPS12, MRPS14, MRPS15, MRPS16, MRPS17, MRPS18A, MRPS18B, MRPS18C, MRPS2, MRPS22, MRPS23, MRPS24, MRPS25, MRPS26, MRPS27, MRPS28, MRPS30, MRPS31, MRPS33,
MRPS34, MRPS35, MRPS5, MRPS6, MRPS7, MRPS9, MRRF, MRS2, MRTFB, MRTO4, MS4A1, MS4A10, MS4A13, MS4A4E, MSH3, MSH5, MSI2, MSL2, MSL3, MSLN, MSLNL, MSMO1, MSRA, MSRB2, MSRB3,
MSS51, MST1R, MSTO1, MT-CO3, MTA1, MTARC1, MTARC2, MTBP, MTCH1, MTCH2, MTCP1, MTERF1, MTERF2, MTERF3, MTERF4, MTFMT, MTFP1, MTFR1, MTG1, MTG2, MTHFD1L, MTHFD2, MTHFD2L, MTHFR, MTIF2,
MTIF3, MTM1, MTMR1, MTMR10, MTMR11, MTMR14, MTO1, MTOR, MTRES1, MTRF1L, MTRFR, MTRR, MTTP, MTUS1, MTX3, MUC1, MUC15, MUC2, MUC4, MUC6, MUCL1, MUM1, MUSK, MUSTN1, MUTYH,
MVB12A, MX1, MX2, MXD4, MXRA5, MXRA7, MXRA8, MYBL1, MYCBP2, MYCT1, MYDGF, MYEOV, MYG1, MYH1, MYH10, MYH11, MYH13, MYH14, MYH15, MYH16, MYH2, MYH3, MYH4, MYH7, MYH7B,
MYH8, MYH9, MYL1, MYL10, MYL12A, MYL12B, MYL3, MYL5, MYL6B, MYL7, MYL9, MYLK, MYLK2, MYMK, MYO1A, MYO3B, MYO7B, MYOC, MYOF, MYOM2, MYOM3, MYORG, MYOT, MYOZ3, MYPN,
MYRF, MYRFL, MZB1, MZT1, MZT2A, NAA16, NAA25, NAA35, NAA50, NAAA, NAALAD2, NAALADL1, NAALADL2, NAB1, NABP1, NADK, NADK2, NAE1, NAGA, NAGK, NAGLU, NAGPA, NAGS, NALCN, NALF1,
NAMPTP1, NANOGNB, NANOS1, NAPEPLD, NAPG, NAPSA, NARS2, NAT1, NAT9, NATD1, NAV1, NAV2, NAV3, NAXE, NBAS, NBEA, NBEAL1, NBEAL2, NBPF10, NBPF9, NBR2, NCAM1, NCAPD3, NCAPG, NCAPG2,
NCBP1, NCEH1, NCF1, NCK2, NCKAP1, NCKAP1L, NCKAP5L, NCLN, NCMAP, NCOA7, NCOR2, NCR1, NCSTN, NDC1, NDC80, NDFIP1, NDFIP2, NDNF, NDOR1, NDP, NDRG2, NDRG4, NDST1, NDST2, NDST3,
NDST4, NDUFA1, NDUFA10, NDUFA11, NDUFA12, NDUFA13, NDUFA2, NDUFA3, NDUFA5, NDUFA6, NDUFA7, NDUFA8, NDUFA9, NDUFAB1, NDUFAF1, NDUFAF3, NDUFAF5, NDUFAF6, NDUFAF7, NDUFAF8, NDUFB1, NDUFB11, NDUFB2, NDUFB3, NDUFB5,
NDUFB6, NDUFB7, NDUFB8, NDUFB9, NDUFC2, NDUFS1, NDUFS2, NDUFS3, NDUFS4, NDUFS7, NDUFS8, NDUFV1, NDUFV2, NDUFV3, NECAB1, NECAB3, NECAP1, NECAP2, NECTIN4, NEDD4, NEFH, NEIL2, NEK1, NEK4, NEK6,
NELFA, NEMF, NEMP2, NENF, NEO1, NEU1, NEU2, NEU4, NF2, NFAM1, NFASC, NFATC2IP, NFE2L1, NFE2L2, NFE2L3, NFIC, NFIX, NFKBIZ, NFRKB, NFS1, NFU1, NFYC, NGDN, NGRN, NHEJ1,
NHERF2, NHLRC3, NHS, NHSL1, NIBAN2, NICN1, NID2, NIF3L1, NIP7, NIPA1, NIPAL3, NIPBL, NIPSNAP1, NIPSNAP2, NIPSNAP3A, NIPSNAP3B, NKAIN1, NKAIN3, NKAIN4, NKG7, NKIRAS1, NKX1-1, NKX2-6, NKX6-3, NLGN1,
NLGN2, NLGN3, NLGN4X, NLGN4Y, NLN, NLRC3, NLRP1, NLRP11, NLRP12, NLRP13, NLRP7, NLRX1, NME2, NME3, NME4, NME6, NMNAT3, NMRK1, NMRK2, NMS, NMU, NNAT, NNT, NOA1, NOB1,
NOC4L, NOCT, NOL10, NOL6, NOL9, NOLC1, NOMO1, NOMO2, NOMO3, NOS1, NOS1AP, NOS2, NOS3, NOTCH4, NOTUM, NOVA1, NOX4, NOXA1, NOXRED1, NPAT, NPC1, NPC1L1, NPCDR1, NPDC1, NPEPL1,
NPFF, NPHP1, NPHP4, NPIPA1, NPIPA3, NPIPB3, NPL, NPNT, NPPB, NPRL3, NPTN, NPTX1, NPTX2, NPTXR, NPVF, NQO2, NR2C2AP, NRARP, NRAS, NRBF2, NRBP2, NRCAM, NRDC, NRDE2, NRF1,
NRIP1, NRIP2, NRM, NRP2, NRSN1, NRXN1, NRXN2, NRXN3, NSD3, NSDHL, NSG2, NSL1, NSMF, NSRP1, NSUN4, NSUN5P2, NT5C1B-RDH14, NT5C3A, NT5C3B, NT5DC2, NT5E, NT5M, NTAN1, NTM, NTMT2,
NTN1, NTN4, NTNG1, NTPCR, NTRK1, NTRK2, NTRK3, NUAK1, NUBPL, NUCB1, NUCB2, NUDCD1, NUDCD3, NUDT1, NUDT13, NUDT15, NUDT16, NUDT16L1, NUDT17, NUDT18, NUDT19, NUDT2, NUDT21, NUDT22, NUDT6,
NUDT7, NUDT8, NUDT9, NUGGC, NUMA1, NUP133, NUP160, NUP188, NUP205, NUP210, NUP210L, NUP210P1, NUP37, NUP42, NUP43, NUP54, NUP58, NUP62CL, NUP98, NUS1, NUTM2B, NUTM2D, NUTM2E, NUTM2G, NWD1,
NWD2, NXF4, NXN, NXNL2, NXPE1, NXPE2, NXPE3, NXPE4, NXPH1, NXPH2, NXPH3, NXPH4, OAF, OAS1, OAS3, OASL, OAT, OBP2B, OBSCN, OCLM, OCSTAMP, ODAD1, ODAPH, ODC1, ODR4,
OFD1, OGDH, OGDHL, OGFOD2, OGFOD3, OGG1, OGN, OGT, OLAH, OLFM1, OLFM3, OLFML3, OLR1, OMA1, ONECUT2, ONECUT3, OOEP, OPA3, OPALIN, OPLAH, OPRL1, OPRPN, OPTC, OR2M1P, OR52B6,
OR5E1P, OR7E85P, ORAI1, ORC4, ORC5, ORMDL3, OS9, OSBPL2, OSBPL5, OSBPL9, OSCAR, OSCP1, OSGEPL1, OSGIN1, OSGIN2, OSMR, OSTN, OTC, OTOA, OTOF, OTOG, OTOL1, OTOP1, OTOS, OTUB1,
OTUB2, OTUD4, OTUD7A, OTUD7B, OTULIN, OTULINL, OVCA2, OVCH1, OVCH2, OVGP1, OXA1L, OXCT1, OXCT2, OXLD1, OXR1, OXTR, P2RX1, P2RX2, P2RX4, P2RX6, P3H1, P3H2, P3H3, P3H4, P4HA1,
P4HA2, P4HA3, P4HB, P4HTM, PABIR3, PABPC1, PABPC1L2B, PABPN1L, PACRG, PACS1, PACS2, PADI1, PADI2, PADI4, PAEP, PAFAH1B1, PAG1, PAH, PAICS, PAK6-AS1, PALB2, PALS1, PAM, PAM16, PAN3,
PANK1, PANK2, PANX1, PANX2, PANX3, PAOX, PAPLN, PAPPA2, PAQR3, PAQR6, PAQR7, PAQR8, PAQR9, PARD6G, PARG, PARK7, PARL, PARM1, PARP10, PARP15, PARP6, PARP9, PARPBP, PARS2, PARVB,
PATL2, PAXIP1, PBDC1, PBLD, PC, PCBD1, PCBD2, PCBP3, PCCA, PCCB, PCDH1, PCDH11X, PCDH11Y, PCDH15, PCDH17, PCDH19, PCDH20, PCDH7, PCDHB13, PCDHB16, PCDHGA1, PCDHGA11, PCDHGA12, PCDHGA2, PCDHGB1,
PCDHGC4, PCDHGC5, PCED1A, PCED1B, PCED1CP, PCGF6, PCID2, PCK1, PCK2, PCLAF, PCLO, PCMTD2, PCNP, PCNX1, PCNX2, PCNX3, PCNX4, PCSK1, PCSK1N, PCSK2, PCSK4, PCSK5, PCSK6, PCSK7, PCYOX1,
PCYOX1L, PDC, PDCD1LG2, PDCD2, PDCD2L, PDCD6, PDCD7, PDE11A, PDE12, PDE4A, PDE4D, PDE5A, PDE6D, PDE6G, PDE6H, PDF, PDGFRA, PDGFRB, PDGFRL, PDHA1, PDHA2, PDHB, PDHX, PDIA2, PDIA3,
PDIA4, PDIA5, PDIA6, PDK1, PDK2, PDK3, PDK4, PDLIM2, PDLIM4, PDLIM5, PDP1, PDP2, PDPK1, PDPK2P, PDPN, PDPR, PDS5A, PDSS1, PDSS2, PDXDC1, PDXDC2P-NPIPB14P, PDXK, PDXP, PDZD11, PDZD2,
PDZD7, PDZD9, PDZK1IP1, PDZRN4, PECAM1, PECR, PEDS1-UBE2V1, PELO, PELP1, PEMT, PES1, PEX1, PEX10, PEX11A, PEX11B, PEX11G, PEX12, PEX13, PEX14, PEX16, PEX19, PEX2, PEX26, PEX3, PEX5L,
PEX7, PFKL, PFKM, PFKP, PFN1, PFN1P3, PFN1P6, PFN2, PFN3, PFN4, PGA3, PGA4, PGA5, PGAM1, PGAM2, PGAM4, PGAM5, PGAP1, PGAP2, PGAP3, PGAP4, PGAP6, PGBD2, PGBD4, PGC,
PGD, PGGHG, PGK2, PGLS, PGM3, PGM5, PGPEP1L, PGRMC1, PGS1, PHAF1, PHB2, PHC2, PHETA1, PHEX, PHF21A, PHGDH, PHGR1, PHIP, PHKA1, PHKA1P1, PHKB, PHLDA3, PHOSPHO1, PHTF1, PHTF2,
PHYH, PHYHD1, PHYKPL, PI4KA, PI4KAP2, PIANP, PICALM, PID1, PIDD1, PIEZO2, PIGA, PIGB, PIGF, PIGG, PIGK, PIGL, PIGN, PIGO, PIGP, PIGQ, PIGS, PIGT, PIGU, PIGV, PIGW,
PIGX, PIGZ, PIH1D2, PIK3AP1, PIK3C2A, PIK3C2G, PIK3C3, PIK3CA, PIK3CB, PIK3CD, PIK3CD-AS1, PIK3CG, PIK3IP1, PILRA, PIM1, PINK1, PIP4K2B, PIP5K1B, PIPOX, PIR, PISD, PITPNM1, PITRM1, PIWIL2, PIWIL4,
PJVK, PKD1, PKD1L2, PKD2L1, PKD2L2, PKHD1L1, PKLR, PKM, PKMYT1, PKN2, PKP3, PLA2G15, PLA2G4B, PLA2G4D, PLA2G4E, PLA2G4F, PLAA, PLAC9, PLAGL1, PLBD1, PLBD2, PLCB2, PLCD1, PLCD4, PLCH1,
PLCH2, PLCXD2, PLD1, PLD2, PLD3, PLD4, PLD5, PLD6, PLEC, PLEKHA3, PLEKHA4, PLEKHA5, PLEKHA8, PLEKHB1, PLEKHB2, PLEKHM1P1, PLEKHM2, PLEKHM3, PLET1, PLIN1, PLIN2, PLK1, PLN, PLOD1, PLOD2,
PLOD3, PLP2, PLPP1, PLPP2, PLPPR3, PLPPR4, PLPPR5, PLRG1, PLTP, PLVAP, PLXDC2, PLXNB1, PLXNB2, PMCH, PMCHL1, PMCHL2, PMEL, PMEPA1, PMPCA, PMPCB, PMS1, PMVK, PNCK, PNISR, PNKD,
PNKP, PNLIPRP2, PNMA1, PNMA3, PNMA5, PNMA6B, PNPLA1, PNPLA10P, PNPLA6, PNPLA8, PNPO, PNPT1, PNRC1, POC1B, POC5, PODN, PODNL1, PODXL, PODXL2, POFUT1, POFUT2, POFUT3, POFUT4, POGK, POGLUT1,
POGLUT2, POGLUT3, POLDIP2, POLE, POLE2, POLG, POLG2, POLH, POLK, POLL, POLN, POLQ, POLR1A, POLR1C, POLR2A, POLR2M, POLRMT, POM121L10P, POMGNT1, POMGNT2, POMK, POMT1, POMT2, PON2, POP4,
POR, PORCN, POT1, POTEI, POTEJ, POU2F1, POU5F1, POU5F1B, POU6F1, PP2D1, PPA2, PPCS, PPDPFL, PPEF1, PPHLN1, PPIAP19, PPIB, PPIC, PPIF, PPIH, PPIL4, PPIL6, PPIP5K1, PPM1B, PPM1E,
PPM1K, PPM1L, PPM1M, PPME1, PPOX, PPP1R13L, PPP1R15B, PPP1R16B, PPP1R27, PPP1R36, PPP1R3D, PPP1R8, PPP2R2B, PPP2R2D, PPP2R3A, PPP2R3B, PPP2R3C, PPP3CB, PPP4R1, PPP4R1L, PPP4R2, PPP4R3A, PPP4R3B, PPP4R4, PPP6C,
PPP6R1, PPT1, PPT2, PPTC7, PQBP1, PRAF2, PRAME, PRAMEF11, PRAMEF12, PRAMEF15, PRAMEF19, PRAMEF2, PRAMEF20, PRAMEF22, PRAMEF26, PRAMEF4, PRAMEF5, PRAMEF6, PRAMEF9, PRAP1, PRB1, PRB2, PRB3, PRB4, PRCP
